# Ddx6

Organism: Mus musculus
Source: miEAA, miRTarBase mature

microRNAs (11):
mmu-miR-2183 mmu-miR-297a-5p mmu-miR-297b-5p mmu-miR-297c-5p mmu-miR-466d-5p mmu-miR-466i-5p mmu-miR-466k mmu-miR-466l-5p mmu-miR-466n-3p mmu-miR-694 mmu-miR-7b-5p
